yellow body
Drosophila melanogaster, FlyBase phenotype annotations (phenotypic class, or the anatomical structure affected)

During adult midgut development, the epithelia of the larval proventriculus, gastric caeca, and midgut are sloughed off into the lumen of the new midgut, to form the yellow body, which is evacuated as the meconium after adult eclosion (Skaer, 1993).

Identifier: FBbt:00001909
Parent terms: is a portion of organism substance

Genes whose perturbation gives this phenotype (1):
- br (broad): br<2Bc-2> PMID:28305846; br<2Bc-1> PMID:28305846
